Organism: Homo sapiens
Source: CellMarker 2.0
Tissue: Ovary
Condition: normal

Marker genes (1):
- ALDH1A1 (aldehyde dehydrogenase 1 family member A1): reported as ALDH1; experiment (PMID 21176222)

Cell type: Cancer stem cell, Ovary
Papers: Differential expression of aldehyde dehydrogenase 1a1 (ALDH1) in normal ovary and serous ovarian tumors. Journal of ovarian research 2010 (PMID 21176222)
